Organism: Rattus norvegicus
Source: Rat Genome Database Pathway Ontology annotations
Evidence codes: ISO sequence orthology

Genes annotated directly: ISO from SMPDB (9):
- Adcy2 (adenylate cyclase 2)
- Creb1 (cAMP responsive element binding protein 1)
- Esr1 (estrogen receptor 1)
- Gnas (GNAS complex locus)
- Gnb1 (G protein subunit beta 1)
- Gng12 (G protein subunit gamma 12)
- Hrh2 (histamine receptor H 2)
- Ppp1ca (protein phosphatase 1 catalytic subunit alpha)
- Prkacb (protein kinase cAMP-activated catalytic subunit beta)

Pathway: histamine signaling pathway, immunological
Histamine signaling is important for the central and to some extent the peripheral nervous systems and is also involved in the immune responses. Histamine signaling engages four G-protein coupled receptors (GPCR). In the immune system/inflammatory it involves receptors H2 and H4. H2 couples to Galphas.
Identifier: PW:0002119
Parent terms: is a signaling pathway pertinent to immunity; is a histamine signaling pathway
